# classic galactosemia

Organism: Danio rerio
Source: Alliance of Genome Resources disease annotations
Evidence codes: IEA electronic annotation; TAS traceable author statement

A galactosemia that has material basis in homozygous or compound heterozygous mutation in the GALT gene on chromosome 9p13.3.

Associated genes (1):
- galt (galactose-1-phosphate uridylyltransferase): implicated, TAS (zf2028) PMID:35527402 | implicated via orthology, IEA based on GALT (Hsa), Galt (Dme), Galt (Rno)

Identifier: DOID:0111459
Synonyms: classic galactosemias; GALAC1; galactose 1 phosphate uridyltransferase deficiency; galactose 1 phosphate uridyl transferase deficiency disease; galactose 1 phosphate uridylyltransferase deficiency; galactosemia I
Parent terms: is a autosomal recessive disease; is a galactosemia
